Gene list: methionine metabolic process (GO:0006555)
Species: Caenorhabditis elegans
Database: WormEnrichr library GO Biological Process AutoRIF
Set type: genes linked to the term through PubMed papers that mention both

Genes (47):
aak-2, aat-1, aat-2, acr-16, alkb-8, anmt-1, bec-1, blmp-1, cblc-1, daf-16, daf-7, eat-2, fat-7, gcn-2, grl-21, hif-1, K07C5.2, lin-40, mdt-15, metr-1, mmaa-1, mmab-1, mmcm-1, msra-1, mtrr-1,
nas-8, nhr-23, nhr-25, npr-3, nprl-2, pmt-1, pod-2, prmt-7, prmt-9, ptr-24, ptr-4, rsks-1, sams-1, sams-3, samt-1, set-1, set-16, set-2, set-25, sir-2.1, skn-1, wht-6
